# 15120971-Table2

Organism: Homo sapiens
Source: Enrichr library GeneSigDB
Set type: gene signatures transcribed from tables of published papers
Resource: https://pubmed.ncbi.nlm.nih.gov/22110038/

Genes (27):
- ADIPOQ (adiponectin, C1Q and collagen domain containing)
- AHCY (adenosylhomocysteinase)
- ANXA3 (annexin A3)
- BAX (BCL2 associated X, apoptosis regulator)
- CCNF (cyclin F)
- CCNG1 (cyclin G1)
- CFP (complement factor properdin)
- CXCL12 (C-X-C motif chemokine ligand 12)
- F5 (coagulation factor V)
- FGFR2 (fibroblast growth factor receptor 2)
- GJA1 (gap junction protein alpha 1)
- H2AX (H2A.X variant histone)
- HINT1 (histidine triad nucleotide binding protein 1)
- HP (haptoglobin)
- IGTP
- IIGP1
- KIFC1 (kinesin family member C1)
- LMO1 (LIM domain only 1)
- LPL (lipoprotein lipase)
- LYZ2
- NBN (nibrin)
- PHLDA3 (pleckstrin homology like domain family A member 3)
- PVT1 (Pvt1 oncogene)
- SOX18 (SRY-box transcription factor 18)
- STAT1 (signal transducer and activator of transcription 1)
- STRAP (serine/threonine kinase receptor associated protein)
- ZMAT3 (zinc finger matrin-type 3)

Study: PMID:15120971
